GO term: pancreatic A cell development
Species: Macaca mulatta
Database: Gene Ontology annotations
Description: The process whose specific outcome is the progression of a pancreatic A cell over time, from its formation to the mature structure. A pancreatic A cell is a cell in the pancreas that secretes glucagon.
Identifier: GO:0003322
Synonyms: pancreatic alpha cell development
Parent terms: is a epithelial cell development; part of pancreatic A cell differentiation
Aspect: biological process
Evidence codes: IEA electronic annotation

Genes annotated directly (1):
- PAX6 (paired box 6): involved in, IEA
